Organism: Homo sapiens
Source: miEAA, NPInter mature

microRNAs (4):
hsa-miR-570-3p hsa-miR-25-3p hsa-miR-641 hsa-miR-331-3p

microRNA set: ZNF557
